# alpha-actinin binding

Organism: Macaca mulatta
Source: Gene Ontology annotations
Aspect: molecular function
Evidence codes: IEA electronic annotation; ISS sequence or structural similarity

Binding to alpha-actinin, one of a family of proteins that cross-link F-actin as antiparallel homodimers. Alpha-actinin has a molecular mass of 93-103 KDa; at the N-terminus there are two calponin homology domains, at the C-terminus there are two EF-hands. These two domains are connected by the rod domain. This domain is formed by triple-helical spectrin repeats.

Genes annotated directly (1):
- ACTN1 (actinin alpha 1): enables, ISS

Genes annotated directly: enables, IEA (12):
CACNA1C CACNA1D DAG1 KCNA5 LRRC10 MAGI1 PDLIM4 PKD2L1 PTPRT RARA SYNPO2 XIRP2

Further genes annotated to more specific terms (9):
- PDLIM7 (PDZ and LIM domain 7)
- TTN (titin)
- LDB3 (LIM domain binding 3)
- PDLIM5 (PDZ and LIM domain 5)
- PDLIM3 (PDZ and LIM domain 3)
- NRAP (nebulin related anchoring protein)
- MYPN (myopalladin)
- PDLIM1 (PDZ and LIM domain 1)
- PDLIM2 (PDZ and LIM domain 2)

Identifier: GO:0051393
Parent terms: is a actinin binding
Child terms with annotated genes: muscle alpha-actinin binding (12)
